Organism: Xenopus tropicalis
Source: Gene Ontology annotations
Aspect: biological process
Evidence codes: IEA electronic annotation

Genes annotated directly (1):
- atg16l1 (autophagy related 16 like 1): acts upstream of or within, IEA

Further genes annotated to more specific terms (19):
- atg12 (autophagy related 12)
- atg13 (autophagy related 13)
- atg2a (autophagy related 2A)
- atg2b (autophagy related 2B)
- atg4a (autophagy related 4A cysteine peptidase)
- atg4b (autophagy related 4B, cysteine peptidase)
- atg4c (autophagy related 4C, cysteine peptidase)
- atg4d (autophagy related 4D, cysteine peptidase)
- atg5 (autophagy related 5)
- atg7 (autophagy related 7)
- atg9a (autophagy related 9A)
- atg9b (autophagy related 9B)
- rb1cc1 (RB1 inducible coiled-coil 1)
- snx30 (sorting nexin family member 30)
- snx7 (sorting nexin 7)
- stk35 (serine/threonine kinase 35)
- ulk1 (unc-51 like autophagy activating kinase 1)
- ulk2 (unc-51 like autophagy activating kinase 2)
- ulk3 (unc-51 like kinase 3)

GO term: microautophagy
A type of autophagy where cytosolic components are ingested by late endosomes, lysosomes or yeast-type lytic vacuoles by direct invagination of the compartment membrane without prior sequestration into an autophagosome. The engulfing membranes fuse, resulting in the lysosomal delivery of the cargo wrapped in a single membrane derived from the invaginated lysosomal membrane.
Identifier: GO:0016237
Parent terms: is a autophagy
Child terms with annotated genes: piecemeal microautophagy of the nucleus (19)
